Relations of Homo sapiens SLC6A4 in curated interaction databases, through Pathway Commons

SLC6A4 interacts with A2M (BioGRID) [PMID 7686585]; CALM1 (BioGRID) [PMID 24107951]; CALM2 (BioGRID) [PMID 24107951]; CALM3 (BioGRID) [PMID 24107951]; CALR (BioGRID/HPRD) [PMID 10364189]; CANX (BioGRID) [PMID 10364189]; DGKD (BioGRID) [PMID 31891772]; DUSP2 (BioGRID) [PMID 28675297]; GPM6B (IntAct/BioGRID) [PMID 18581270]; HSP90AB1 (BioGRID) [PMID 25202009]; HSPA1A (BioGRID) [PMID 25202009]; HSPA1B (BioGRID) [PMID 25202009]; HSPA7 (BioGRID) [PMID 25202009]; HSPA8 (BioGRID) [PMID 25202009]; PICK1 (IntAct) [PMID 11343649]; PPP3CA (BioGRID) [PMID 24107951]; PTGES3 (BioGRID) [PMID 25202009]; RFXANK (IntAct) [PMID 25752541]; RIGI (BioGRID) [PMID 32513696]; SCAMP2 (BioGRID) [PMID 16870614]; SNCA (BioGRID) [PMID 16882008, 19429025]; SNCG (BioGRID) [PMID 19429025]; STIP1 (BioGRID) [PMID 25202009]; STUB1 (BioGRID) [PMID 25202009]; STX1A (BioGRID/HPRD) [PMID 12175857, 24878716].
SLC6A4 interacts with SYVN1 (BioGRID) [PMID 33243462]; VAMP2 (BioGRID) [PMID 24878716]; YBX1 (HPRD) [PMID 15229244].